# Ventricular hypertrophy

Organism: Homo sapiens
Source: Human Phenotype Ontology gene annotations

Enlargement of the cardiac ventricular muscle tissue with increase in the width of the wall of the ventricle and loss of elasticity. Ventricular hypertrophy is clinically differentiated into left and right ventricular hypertrophy.

Genes with this phenotype in their diseases (29):
- AGL (amylo-alpha-1,6-glucosidase and 4-alpha-glucanotransferase): glycogen storage disease III (OMIM:232400)
- NOD2 (nucleotide binding oligomerization domain containing 2): YAO SYNDROME (OMIM:617321)
- GPR101 (G protein-coupled receptor 101): Chromosome Xq26.3 Duplication Syndrome (OMIM:300942)
- CACNA1D (calcium voltage-gated channel subunit alpha1 D): Primary hyperaldosteronism-seizures-neurological abnormalities syndrome (ORPHA:369929, very frequent)
- FHL1 (four and a half LIM domains 1): Uruguay faciocardiomusculoskeletal syndrome (OMIM:300280)
- SGCD (sarcoglycan delta): autosomal recessive limb-girdle muscular dystrophy type 2F (OMIM:601287)
- ABCC6 (ATP binding cassette subfamily C member 6): Generalized arterial calcification of infancy (ORPHA:51608, occasional)
- SCO1 (synthesis of cytochrome C oxidase 1): mitochondrial complex IV deficiency, nuclear type 4 (OMIM:619048, 1/1)
- RAP1B (RAP1B, member of RAS oncogene family): thrombocytopenia 11 with multiple congenital anomalies and dysmorphic facies (OMIM:620654, 1/4)
- CPT2 (carnitine palmitoyltransferase 2): Carnitine palmitoyl transferase II deficiency, severe infantile form (ORPHA:228305, occasional)
- GYG1 (glycogenin 1): Glycogen storage disease with severe cardiomyopathy due to glycogenin deficiency (ORPHA:263297, frequent)
- COX7B (cytochrome c oxidase subunit 7B): linear skin defects with multiple congenital anomalies 2 (OMIM:300887, occasional)
- SLC2A10 (solute carrier family 2 member 10): arterial tortuosity syndrome (OMIM:208050)
- SLC25A20 (solute carrier family 25 member 20): carnitine-acylcarnitine translocase deficiency (OMIM:212138)
- CHST3 (carbohydrate sulfotransferase 3): spondyloepiphyseal dysplasia with congenital joint dislocations (OMIM:143095)
- PTBP1 (polypyrimidine tract binding protein 1): STAD syndrome (OMIM:621495, 1/1)
- GBA1 (glucosylceramidase beta 1): Gaucher disease-ophthalmoplegia-cardiovascular calcification syndrome (ORPHA:2072, occasional)
- DNM1L (dynamin 1L): encephalopathy, lethal, due to defective mitochondrial peroxisomal fission 1 (OMIM:614388, 1/1)
- COX6B1 (cytochrome c oxidase subunit 6B1): mitochondrial complex IV deficiency, nuclear type 7 (OMIM:619051, 1/1)
- SMAD3 (SMAD family member 3): aneurysm-osteoarthritis syndrome (OMIM:613795, 6/33)
- NSMCE2 (NSE2 SUMO ligase component of SMC5/6 complex): Seckel syndrome 10 (OMIM:617253)
- MYBPC3 (myosin binding protein C3): hypertrophic cardiomyopathy 4 (OMIM:115197, 68/117)
- ZMPSTE24 (zinc metallopeptidase STE24): Hutchinson-Gilford progeria syndrome (ORPHA:740, occasional)
- RPL5 (ribosomal protein L5): Diamond-Blackfan anemia 6 (OMIM:612561)
- ENPP1 (ectonucleotide pyrophosphatase/phosphodiesterase 1): Generalized arterial calcification of infancy (ORPHA:51608, occasional)
- LMNA (lamin A/C): Hutchinson-Gilford progeria syndrome (ORPHA:740, occasional); LMNA-related cardiocutaneous progeria syndrome (ORPHA:363618, very frequent)
- TNNI3 (troponin I3, cardiac type): hypertrophic cardiomyopathy 7 (OMIM:613690)
- SMAD2 (SMAD family member 2): Loeys-Dietz syndrome 6 (OMIM:619656, 1/3)
- WAC (WW domain containing adaptor with coiled-coil): Facial dysmorphism-developmental delay-behavioral abnormalities syndrome due to 10p11.21p12.31 microdeletion (ORPHA:284169, occasional)

Further genes annotated to more specific terms (155):
SLC25A24, AIP, ARSK, SCN5A, MT-ND5, CCDC28B, SDHD, ACTC1, ZNF462, MTX2, ALPK3, MT-CO2, SCO2, TNNT2, TCAP, SVIL, COX16, DBR1, MT-TS2, NONO, FZR1, MT-TL1, GLRX5, VPS33B, PLN,
CAPNS1, INSR, RNU7-1, TRMT10C, MT-CYB, CYP11B1, MYH7, SDHAF1, SLC25A4, CILK1, RIT1, BAG3, LZTR1, GAA, SLC25A12, MEN1, MYOZ2, ZNF687, NEK8, RYR1, KCNJ5, POLR1A, COQ9, NDUFA11, KDM6A,
ALG12, COL13A1, MT-TQ, ACTN2, TLL1, FLNC, DEF6, WDR35, KMT2D, ARL6, LAMB2, COQ7, PIGN, MT-TH, MT-TF, SDHA, MT-TC, ESPN, BMPR2, SELENON, EPG5, MT-TL2, COG1, LTBP4, HSD11B2,
PSEN2, TRIM63, NAXD, MYL3, POLG, ABCA1, SGSM3, POMT2, MYPN, BIN1, LRPPRC, PSEN1, JKAMP, FBXO22, SDHB, DTNA, TALDO1, HADHB, LDB3, JPH2, SPEG, MT-TS1, ADAM17, MT-TK, GNPTAB,
BBS1, NEXN, FKRP, DEPDC5, POMT1, POLG2, GYS1, VIPAS39, COX18, NOTCH1, HADHA, ATP6AP2, TNNC1, TPK1, FOXF1, IPO8, C1QBP, STAMBP, TWNK, COLQ, ABCC9, NKX2-5, TTN, ATP6V1E1, DMD,
DYSF, PLXND1, CYP11B2, MT-ND1, PIGA, GTPBP3, RRM2B, LOX, MYRF, B3GAT3, GPC3, COL1A2, SGCG, MT-CO3, HCN4, FBXL4, MT-CO1, MOGS, TTR, SOX17, GLA, MT-TW, MYH6, MYL2, PRKAG2,
SFTPB, MT-ND6, MT-TV, NPHP3, NDUFS2

Identifier: HP:0001714
Parent terms: is a Abnormal cardiac ventricle morphology
Child terms with annotated genes: Right ventricular hypertrophy (33); Left ventricular hypertrophy (124); Biventricular hypertrophy (16)
